CHCHD3 (coiled-coil-helix-coiled-coil-helix domain containing 3)
Homo sapiens, TransmiR v3, ChIP-seq

Level 1: binding at a predicted promoter (3):
- hsa-mir-5087
- hsa-mir-6077
- hsa-mir-12136

Level 2: binding at a promoter supported by high-throughput data (1):
- hsa-mir-612
